GO term: regulation of axon extension
Species: Rattus norvegicus
Database: Gene Ontology annotations
Description: Any process that modulates the rate, direction or extent of axon extension.
Identifier: GO:0030516
Parent terms: is a regulation of developmental growth; is a regulation of extent of cell growth
Regulates: regulates axon extension
Child terms with annotated genes: negative regulation of axon extension (37); positive regulation of axon extension (57); regulation of axon extension involved in axon guidance (17)
Aspect: biological process
Evidence codes: IDA direct assay; IEA electronic annotation; IMP mutant phenotype; ISO sequence orthology; ISS sequence or structural similarity; NAS non-traceable author statement

Genes annotated directly (10):
- Dpysl2 (dihydropyrimidinase-like 2): involved in, NAS PMID:7472434
- Olfm1 (olfactomedin 1): involved in, ISS; ISO
- Abl1 (ABL proto-oncogene 1, non-receptor tyrosine kinase): involved in, IEA; ISO
- Clasp2 (cytoplasmic linker associated protein 2): involved in, ISO
- Rab21 (RAB21, member RAS oncogene family): involved in, IDA PMID:19745841
- Dnm2 (dynamin 2): involved in, IMP PMID:21210813
- Bdnf (brain-derived neurotrophic factor): involved in, IMP PMID:14697662
- Gsk3b (glycogen synthase kinase 3 beta): involved in, IMP PMID:15652487
- Cttn (cortactin): involved in, IMP PMID:21210813
- Sin3a (SIN3 transcription regulator family member A): involved in, IEA; ISO

Genes annotated directly: acts upstream of or within, ISO (4):
Barhl2 Mgll Nkx6-1 Ttl

Further genes annotated to more specific terms (91):
Map1b, Mapt, Ccr5, Trpv2, Rpl4, Sema6d, Bmpr2, Plxna4, Rtn4r, Ntrk3, Map2, Sema4f, Apoe, Cdk5, Myo5b, Megf8, Cdh4, Dbn1, Shtn1, Rnf6, Slit2, Anapc2, Ptprs, Actr3, Sema6c,
Wnt5a, Dscam, Zfyve27, Smurf1, Srf, Twf2, Fn1, Adnp, Ctnnd2, Golga4, Plxna3, Sema3f, Hdac6, Trim46, Eif2b2, Ntn1, Wnt3, Islr, Pak1, Sema5a, Kiaa0319, Macf1, Ndel1, Ryk, Disc1,
Wnt3a, Ilk, Cyfip1, Gdi1, Vim, Sema3g, Pou4f2, Draxin, Adcy10, Ngf, L1cam, Cdh2, Lrp1, Sema7a, Fxn, Jup, Dip2b, Ep300, Trpc5, Rufy3, Cdkl3, Ifrd1, Limk1, Arhgap4, Cxcl12,
Pafah1b1, Eif4g2, Cit, Rtn4, Vegfa, Mag, Tnfrsf12a, Tnr, Nrp1, Sema3a, Map3k13, Islr2, Mt3, Slit1, Cdh1, Arhgap32
